# cyclic-di-GMP binding (GO:0035438)

Organism: Homo sapiens
Source: miEAA, GO Annotations indirect mature

microRNAs (9):
hsa-miR-25-3p, hsa-miR-3919, hsa-miR-6783-5p, hsa-miR-6856-5p, hsa-miR-24-3p, hsa-miR-5093, hsa-miR-2467-5p, hsa-miR-4756-3p, hsa-miR-6758-5p
